# SST+ NPY+ Layer 1-6 GABAergic Neuron CL0000617

Organism: Homo sapiens
Source: Enrichr library Azimuth Cell Types 2021
Set type: marker genes of a cell type
Resource: https://azimuth.hubmapconsortium.org/

Genes (10):
- MCUB (mitochondrial calcium uniporter dominant negative subunit beta)
- CRHBP (corticotropin releasing hormone binding protein)
- ANKRD34B (ankyrin repeat domain 34B)
- OTOF (otoferlin)
- TENT5A (terminal nucleotidyltransferase 5A)
- SST (somatostatin)
- NPY (neuropeptide Y)
- NPY2R (neuropeptide Y receptor Y2)
- NOS1 (nitric oxide synthase 1)
- STAC (SH3 and cysteine rich domain)
